Compound: CARMOFUR
Species: Homo sapiens
Database: Probes & Drugs

Targets (8):
- CYP2D6 (cytochrome P450 family 2 subfamily D member 6 (gene/pseudogene)): cellular pActivity 5.3
- MAPK3 (mitogen-activated protein kinase 3): biochemical pActivity 5.21
- LMNA (lamin A/C): biochemical pActivity 7.0
- CYP3A4 (cytochrome P450 family 3 subfamily A member 4): biochemical pActivity 4.7
- FAAH (fatty acid amide hydrolase): biochemical pActivity 7.6
- REP: inhibitor; covalent; biochemical pActivity 5.74; cellular pActivity 5.32
- SQOR (sulfide quinone oxidoreductase): biochemical pActivity 4.7
- ASAH1 (N-acylsphingosine amidohydrolase 1): inhibitor; covalent; biochemical pActivity 7.54; cellular pActivity 6.72
